Organism: Bos taurus
Source: Gene Ontology annotations
Aspect: molecular function
Evidence codes: IEA electronic annotation; ISS sequence or structural similarity

Genes annotated directly (1):
- BLVRB: enables, ISS; IEA

GO term: FMN reductase (NADPH) activity
Catalysis of the reaction: FMNH2 + NADP+ = FMN + NADPH + 2 H+.
Identifier: GO:0052873
Synonyms: NADPH dehydrogenase (FMN) activity
Parent terms: is a FMN reductase [NAD(P)H] activity
